Transcription factor: ZNF362 (zinc finger protein 362)
Species: Homo sapiens
Database: ChEA3 tissue library, muscle
Content: genes co-expressed with the factor in samples of this tissue

Co-expressed genes (300):
CTDSP1 ZNF512B RAB11B PSKH1 MLLT1 TAB1 CASKIN2 PATZ1 PTOV1 DVL3 PYGO2 DAB2IP IL11RA ATN1 ZBED3 SSBP3 CRTC1 PRR12 SRF LDB1 ZNF384 FHIP2B RANBP3 CIZ1 ZNF219
FIZ1 BCL9 TCEA2 JUP RABL6 KLHDC8B ZNF444 CHERP TEAD3 BRD3 UBTF MARK2 MED16 SETD1A TSC2 PHF2 ZFTRAF1 ZC3H3 CDIP1 MGRN1 MLST8 TBC1D13 HCFC1 PTPA FLOT2
ZNF777 CCDC97 CTB-50L17.10 STRN4 GIGYF1 ZCCHC24 BAP1 MBD6 LRCH4 KMT2B ZNF428 REXO1 TELO2 MAPKAPK2 CABLES2 SMARCD3 NELFB EVL DGCR2 FBRS ANAPC2 PCIF1 ROGDI INTS15 BAG6
GGA3 DCAF15 PRCC TNRC18 CIC RING1 UBALD1 ADD1 ARL8A SSBP4 RALY ZNF319 PHC1 FBRSL1 HNRNPA0 RARA RBM42 PAGR1 SIX5 RERE UBQLN2 SYNGR1 ZNF764 SCAF1 SP2
MCRS1 CCDC106 DTX3 USP20 LRRC14 ULK1 WASH3P CIRBP CPSF1 PBX2 RNF44 PEX14 SH3GLB2 SLC35E2B NCOR2 DTNBP1 CASC3 NUP62 PTPN23 TAF6 IRF2BP1 SF3A1 VAMP2 HSPBP1 SUFU
BCL9L EEFSEC CACFD1 SAFB TMEM8B SAMD1 ZNF282 ZER1 PELP1 RNPEPL1 GNAS CDC34 ZNF517 UNK PRDM11 RAB40C CALM3 PGAP3 GIT1 GPS1 GSK3A WDR6 HNRNPUL1 BRD4 HDAC5
SCRIB ARID1A CHST10 CCDC92 CNOT3 WIZ MPND CDK11B SF1 HNRNPUL2 EVI5L WASHC1 CSNK1D GTF3C5 TMEM94 TLE5 H1-10 SPPL3 LARP1 SHARPIN CRAMP1 BRPF3 PPP6R1 FAM234A REPIN1
XAB2 SLC35A4 AHDC1 MARK4 SF3A2 PRRC2A TBC1D25 DNAJC4 USP21 TAF1C EPN1 FO538757.1 MBD3 NXN BCAR1 TCF7L1 ZNF687 TBKBP1 ZNF358 SRCAP DEAF1 RXRB RNF167 SCMH1 APBB1
NPRL3 TMEM129 NKIRAS2 AUTS2 AGAP3 ZNF821 VPS28 SMO UBE2J2 RHOT2 NR2F6 LYPLA2 PDLIM7 LSM14A SOX12 NUBP2 ZCCHC3 SETD1B PIAS4 SH2B1 VEGFB OXER1 ZFAND3 FLOT1 NELFA
ZNF446 CTNNBIP1 SLC2A4RG SEMA5B ZNF775 PLAGL2 AGPAT1 MIDN KLHL22 MED24 RGL2 BTBD2 ABCD1 ZNF212 ZNF579 F7 NYNRIN CNPPD1 CCAR2 FRS3 UPF1 VAC14 XRCC1 ZMIZ2 INTS1
DNM2 ERBB2 MAGEF1 PPIL2 CPSF7 NCOA5 RASGRP2 WASH2P FZD2 VPS37C SARS2 ATP6V0C NLGN3 SORBS3 SZRD1 ABHD17A R3HCC1 BAHCC1 DMAC2 PMVK RNF220 SGTA KCNA5 MAML1 PRRC2B
CUEDC2 GRK2 SDR39U1 QARS DGCR6L PCGF2 MIIP C8orf82 RTF1 SLC25A23 CLASRP SCYL1 ZNF48 ARHGEF17 RFX1 ARHGAP33 ZNF618 MED29 CFAP410 CHMP4B RAI1 MRTFA INPP5E PIK3R2 MACROH2A2
